Organism: Homo sapiens
Source: Harmonizome
Statements describing functions of genes distilled from biomedical publications

cockroach: CD14, CHRM3, CXCL8, F2RL1, TIMD4, TSLP
t25: CSF1R, FOSL2, ID2
wegener: CCR4, F2RL1, FOXP3, PDCD1, PRTN3, PTPN22
lymphokine: EPHB6, IL5, JAK3, TNFSF14
p53s46: HIPK2, MYCN, TP53
biomedical: CDH5, FYN, GHRL, GRIN2B, UBB
dyscrasia: CCND1, OPRM1, SRC
drb10102: HLA-DRB1, MSH5
abacavir: HCP5, HLA-B
thid: TARDBP, THBS4
mir151: ARHGDIA, MIR151A, NKX3-1
sca31: BEAN1, PLEKHG4
pv213a: ADRB2, SERPINA1
magea4143151: MAGEA4, SAGE1
calcipotriol: EGR1, IL22RA1, PLK2, VDR
  A seco-cholestane that has formula C27H40O3. (Chemical Entities of Biological Interest Ontology, CHEBI_50749)
intermedin: ADM2, CDH5, NEWENTRY, NPPB, RAC1
u75302: ALOX5, ITGAM
dysmotility: AAAS, APOB, ODAD1, GNRH1, TGFB1, VIPR1
imine: CA2, CYP3A4, GSTP1, PLA2G2A
feminization: CCND1, ESR2
hijack: IFI16, KCNH2, KLF4, MS4A1, TP53, TP63
enterochromaffin: APC, CRHR1, P2RX3, TRPA1
mir330: CDC42, E2F1, MIR330, SH3GL2, SP1
showd: MIR5000, MIR5009, MIR552, RTN4, XRCC2
nondeletional: HBA1, HBA2, HBG1, HBG2
hmtase: EHMT2, HDAC1, JAK2, SETD2, NSD2
dermatophytosis: APOE, CARD9
  A cutaneous mycosis that results_in fungal infection located_in scalp, located_in glabrous skin, or located_in nail, has_material_basis_in Ascomycota fungi that belong to a group called dermatophytes, which have the ability to utilize keratin as a nutrient source. (Human Disease Ontology, DOID_8913)
collapsing: ABL2, APOL1, INO80, RHOA, SEMA3F
geleophysic: ADAMTSL2, FBN1, FBN2, TGFB1
vrnp: AGFG1, RANBP3, YBX1

Collection: GeneRIF Biological Term Annotations
